manganese
Homo sapiens, Harmonizome dataset GeneRIF Biological Term Annotations

Set type: biological term
Association: gene-biological term associations from literature-supported statements describing functions of genes
Measurement: association by literature curation

Genes (31):
- ACO2 (aconitase 2)
- APEX1 (apurinic/apyrimidinic endodeoxyribonuclease 1)
- ARG1 (arginase 1)
- ATP13A2 (ATPase cation transporting 13A2)
- ATP2C1 (ATPase secretory pathway Ca2+ transporting 1)
- CYP2D6 (cytochrome P450 family 2 subfamily D member 6 (gene/pseudogene))
- DBH (dopamine beta-hydroxylase)
- FGA (fibrinogen alpha chain)
- GSTM1 (glutathione S-transferase mu 1)
- IDH3G (isocitrate dehydrogenase (NAD(+)) 3 non-catalytic subunit gamma)
- IL1RN (interleukin 1 receptor antagonist)
- IL6 (interleukin 6)
- LRRK2 (leucine rich repeat kinase 2)
- MIR212 (microRNA 212)
- MMP2 (matrix metallopeptidase 2)
- MMP9 (matrix metallopeptidase 9)
- NFKB1 (nuclear factor kappa B subunit 1)
- NQO1 (NAD(P)H quinone dehydrogenase 1)
- PRIMPOL (primase and DNA directed polymerase)
- PTGS2 (prostaglandin-endoperoxide synthase 2)
- SDHA (succinate dehydrogenase complex flavoprotein subunit A)
- SIRT1 (sirtuin 1)
- SLC11A2 (solute carrier family 11 member 2)
- SLC30A10 (solute carrier family 30 member 10)
- SLC39A14 (solute carrier family 39 member 14)
- SLC40A1 (solute carrier family 40 member 1)
- SOD2 (superoxide dismutase 2)
- SP1 (Sp1 transcription factor)
- STK24 (serine/threonine kinase 24)
- TERT (telomerase reverse transcriptase)
- TP53 (tumor protein p53)
